ClinVar Gene-Phenotype Associations 2025
Organism: Homo sapiens
Source: Harmonizome
SNP-phenotype associations curated by ClinVar users from various sources

## Hernia
Genes: PLS3

## TF*
Genes: TF

## Hammertoe
Hyperextension of the metatarsal-phalangeal joint with hyperflexion of the proximal interphalangeal (PIP) joint. (Human Phenotype Ontology, HP_0001765)
Genes: IGHMBP2

## Lipoatrophy
Localized loss of fat tissue. (Human Phenotype Ontology, HP_0100578)
Genes: LMNA

## LEUKE
Genes: GNB1, RUNX1

## Syndrome
A disease comprised of a group of signs and symptoms that occur together and characterize a particular abnormality. (Human Disease Ontology, DOID_225)
Genes: LMNB1

## CCDC115-
Genes: VMA22

## Polyhydramnios
A placenta disease that is characterized by an excess of amniotic fluid in the amniotic sac. (Human Disease Ontology, DOID_8488)
Genes: GLDN, PUS3, SLC26A3, STRADA

## Astroblastoma
Genes: TSC2

## Hyperammonemia
An increased concentration of ammonia in the blood. (Human Phenotype Ontology, HP_0001987)
Genes: NAGS, OTC

## Convulsions
Genes: PRRT2

## Alpha-actinopathy
Genes: ACTA1

## Megacolon
A colonic disease that is characterized by an abnormal dilation of the colon. (Human Disease Ontology, DOID_11372)
Genes: EDN3

## Pyknodysostosis
Genes: CTSK

## Pilomatrixoma
OMIM mapping confirmed by DO. [SN]. (Human Disease Ontology, DOID_5374)
Genes: MUTYH

## Proguanil
Genes: CYP2C19

## Associated
Genes: ATP2B4, TMPRSS2, TNFRSF1A

## Hemoglobinopathy
Genes: HBB

## Heterotopia
Genes: FLNA

## Microprolactinoma
Genes: BRCA2

## Myoglobinuria
Presence of myoglobin in the urine. (Human Phenotype Ontology, HP_0002913)
Genes: LPIN1

## Polyps
Genes: PDGFRA

## Myositis
An inflammatory process affecting the skeletal muscles. Causes include infections, injuries, and autoimmune disorders.. Inflammation of a muscle or muscle tissue. (Experimental Factor Ontology, EFO_0000783)
Genes: CAPN3

## Papule
A circumscribed, solid elevation of skin with no visible fluid, varying in size from a pinhead to less than 10mm in diameter at the widest point. (Human Phenotype Ontology, HP_0200034)
Genes: ABCC6

## TMEM199-
Genes: SARM1, VMA12

## Amblyopia
Genes: TSEN54

## Hyperaldosteronism
An adrenal gland hyperfunction disease that results in the overproduction of aldosterone by the adrenal glands. (Human Disease Ontology, DOID_446)
Genes: CACNA1H

## Monilethrix-
Genes: KRT81, KRT83

## METHEMOGLOBINE
Genes: CYB5R3

## Association
Genes: FANCI, POLGARF

